Organism: Homo sapiens
Source: DGIdb

Targets (4):
- CYP1A2 (cytochrome P450 family 1 subfamily A member 2): DTC
- CYP2D6 (cytochrome P450 family 2 subfamily D member 6 (gene/pseudogene)): DTC
- CYP3A4 (cytochrome P450 family 3 subfamily A member 4): DTC
- TP53 (tumor protein p53): DTC

Compound: 6'-IODONONIVAMIDE
